Gene set: CEBPB_ENCODE
Species: Homo sapiens
Database: Enrichr library ENCODE and ChEA Consensus TFs from ChIP-X
Set type: target genes near binding peaks of a transcription factor in ChIP experiments

Genes (144):
HNRNPU, RPL23, RC3H2, RPL13A, ETF1, RAD23B, MIS18BP1, PPP1R15B, IL6R, NFIL3, CCDC47, SLC25A28, SMARCAD1, ARID5B, TNFRSF1A, PTP4A1, GARS1, RHOQ, BRCA1, BUD31, ZBTB10, H2AC11, SLPI, H2BC11, KNL1,
TMEM9, FBXO32, PLEKHG2, UBE2F, DRAM1, MARS1, IARS1, TARS1, PCF11, PRR13, NCOA7, CUL2, MLLT11, SH2B2, ANKRD1, STAT3, H2BC4, XRCC5, MPG, LTBR, SIN3A, C2orf76, HSPA9, GPR153, ADAM28,
PALMD, RPL26, CCNL1, SMG8, NISCH, DDIT4, ISG20, HNRNPF, TOR1AIP2, NEAT1, CEBPB, ABLIM2, HNRNPH1, DUSP16, TRIB1, IRF2, CHAC1, AARS1, DBI, EIF1, XPOT, GPAT3, ABT1, NRDC, PLEKHH3,
SLC7A11, PTPN12, GADD45A, HERPUD1, WDR74, UBB, KLHL24, SPRY4, DDX42, RNU4ATAC, NARS1, MIDEAS, ERI1, EIF4A1, ABHD11, MAP3K8, E2F2, PDAP1, SMAD6, LSM14A, YBX3, PEX16, NDUFS4, TBL1X, MTHFD1L,
NFKBIA, STK40, GPX4, PSMB3, NUP35, CCNG2, NFE2L2, SNORA21, ZBTB44, HIPK3, ABCF2, P2RY8, LZTFL1, YARS1, MNT, UGP2, CDC42SE1, SYNCRIP, RBM39, HNRNPA3, S100PBP, COTL1, ETV6, MMP19, LONRF1,
RPS24, H2AC6, BTF3L4, DDIT3, NDUFS7, NFX1, EIF4EBP2, GOT1, TNNC1, GTPBP2, KLHL12, BCL6, ACTB, BHLHE40, OGT, PYCR1, CBX4, CAST, TXNDC12
